# spermatogenic failure 23

Organism: Homo sapiens
Source: Alliance of Genome Resources disease annotations
Evidence codes: IAGP association of genotype and phenotype

A spermatogenic failure that is characterized by autosomal recessive inheritance of nonobstructive azoospermia that has material basis in mutation in the TEX14 gene on chromosome 17q23.

Associated genes (1):
- TEX14 (testis expressed 14, intercellular bridge forming factor): implicated, IAGP

Identifier: DOID:0070181
Synonyms: SPGF23; TEX14-RELATED CONDITION
Parent terms: is a autosomal recessive disease; is a spermatogenic failure; is a azoospermia
